Phenotype: chemical compound accumulation: increased (2-ethyl-4-hydroxy-5-methyl-3(2H)-furanone)
Species: Saccharomyces cerevisiae S288C
Database: Saccharomyces Genome Database phenotype annotations
Parent terms: is a chemical compound accumulation: increased

Genes whose perturbation gives this phenotype (1):
- YNL134C (uncharacterized protein): overexpression, classical genetics, 1.3-fold increase PMID:27865643
